fluoride channel activity
Pseudomonas aeruginosa PAO1, Gene Ontology annotations

Enables the energy-independent facilitated diffusion of a fluoride ion through a transmembrane aqueous pore or channel.

Identifier: GO:0062054
Parent terms: is a monoatomic anion channel activity; is a fluoride transmembrane transporter activity
Aspect: molecular function
Evidence codes: IEA electronic annotation

Genes annotated directly (1):
- PA4383 (camphor resistance protein CrcB): enables, IEA
